Phenotype: normal vegetative cell shape
Species: Schizosaccharomyces pombe
Database: PomBase single-locus phenotype annotations
Description: A cell morphology phenotype observed in the vegetative growth phase of the life cycle in which a cell has a normal shape.
Identifier: FYPO:0001125
Synonyms: normal cell shape during vegetative growth
Parent terms: is a normal phenotype
Child terms with annotated genes: viable vegetative cell with normal cell shape (44); inviable vegetative cell with normal cell shape (1)

Genes whose perturbation gives this phenotype (7):
- kin1 (MARK/PAR-1 kinase Kin1): kin1+ (wild_type, Knockdown, microscopy) PMID:19597328
- prl46 (Schizosaccharomyces specific protein): prl46delta (deletion, microscopy) PMID:32594847
- pom1 (DYRK family cell polarity protein kinase Pom1): pom1-6A (amino_acid_mutation, Not assayed or wild type, microscopy) PMID:24554432
- myo51 (myosin type V): myo51delta (deletion, microscopy) PMID:23051734
- cka1 (serine/threonine protein kinase Cka1): orb5-as8 (amino_acid_mutation, Not assayed or wild type, cell growth assay) PMID:23986474
- cig2 (G1/S-specific B-type cyclin Cig2): cig2delta (deletion, microscopy) PMID:8887552
- leo1 (RNA polymerase II-associated Paf1 complex protein Leo1): leo1delta (deletion, microscopy) PMID:26518661

Further genes annotated to more specific terms (44):
- aah1 (GPI-anchored glycosyl hydrolase family 13 protein)
- ags1 (cell wall alpha-1,3-glucan synthase Ags1)
- aim29 (protein aim29)
- asl1 (O-glucosyl hydrolase Asl1)
- brc1 (BRCT domain protein Brc1)
- ceo2 (inorganic diphosphatase)
- cul3 (cullin 3)
- dep1 (Rpd3L histone deacetylase complex subunit, Sds3-like family protein Dep1)
- dim1 (U4/U6-U5 snRNP complex subunit Dim1)
- dis2 (type 1 serine/threonine-protein phosphatase catalytic subunit Dis2)
- ect1 (ethanolamine-phosphate cytidylyltransferase)
- ema19 (protein ema19)
- gem1 (ERMES complex GTPase subunit Gem1)
- klp5 (kinesin-8 family plus-end directed microtubule motor Klp5)
- klp6 (kinesin-8 family plus-end directed microtubule motor Klp6)
- knd1 (cullin-associated NEDD8-dissociated protein 1)
- mad1 (mitotic spindle checkpoint protein Mad1)
- mcs4 (response regulator Mcs4)
- mug160 (ATXN10 family protein)
- myo2 (myosin II heavy chain myo2)
- nak1 (PAK-like kinase Nak1)
- nth1 (DNA endonuclease III)
- nup184 (nucleoporin Nup184)
- pop1 (cullin 1 adaptor protein Pop1)
- res2 (MBF transcription factor complex subunit Res2)
- rgf2 (RhoGEF for Rho1 Rgf2)
- rhp18 (postreplication repair E3 ubiquitin-protein ligase)
- rqh1 (RecQ type DNA helicase Rqh1)
- rtn1 (reticulon Rtn1)
- rum1 (CDK inhibitor Rum1)
- sds21 (serine/threonine protein phosphatase PP1 catalytic subunit Sds21)
- smp1 (protein Smp1)
- smp2 (protein smp2)
- smp4 (protein Smp4)
- SPOM_SPBC30B4.09 (uncharacterized protein)
- SPOM_SPBPB2B2.16C (MFS family membrane transporter)
- srs2 (UvrD subfamily ATP-dependent DNA helicase)
- ssu72 (RNA polymerase II CTD phosphatase Ssu72)
- tea2 (kinesin family plus-end directed microtubule motor Tea2)
- tea4 (tip elongation aberrant protein Tea4)
- ubp4 (ubiquitin hydrolase Ubp4)
- ubp5 (ubiquitin hydrolase Ubp5)
- ubp9 (ubiquitin hydrolase Ubp9)
- wbp4 (WW domain-binding protein 4)
